# cortical endoplasmic reticulum

Organism: Candidozyma auris
Source: Gene Ontology annotations
Aspect: cellular component
Evidence codes: IEA electronic annotation

A cortical network of highly dynamic tubules that are juxtaposed to the plasma membrane and undergo ring closure and tubule-branching movements.

Genes annotated directly: located in, IEA (7):
B9J08_003612, B9J08_002807, B9J08_004182, B9J08_005283, B9J08_003360, ERG11, B9J08_004938

Further genes annotated to more specific terms (1):
B9J08_002819

Identifier: GO:0032541
Synonyms: cortical ER
Parent terms: is a endoplasmic reticulum tubular network; part of cell cortex
Child terms with annotated genes: cortical endoplasmic reticulum lumen (1)
